Gene list: regulation of cell killing
Species: Homo sapiens
Database: Harmonizome dataset GO Biological Process Annotations 2015
Description: Any process that modulates the frequency, rate or extent of cell killing, the process in which a cell brings about the death of another cell, either in the same or a different organism. (Gene Ontology, GO_0031341)
Link: http://amigo.geneontology.org/amigo/term/GO:0031341
Set type: biological process

Genes (54):
- AP1G1 (adaptor related protein complex 1 subunit gamma 1)
- ARRB2 (arrestin beta 2)
- AZGP1 (alpha-2-glycoprotein 1, zinc-binding)
- B2M (beta-2-microglobulin)
- BAD (BCL2 associated agonist of cell death)
- BCL2L11 (BCL2 like 11)
- CADM1 (cell adhesion molecule 1)
- CCL2 (C-C motif chemokine ligand 2)
- CD226 (CD226 molecule)
- CRTAM (cytotoxic and regulatory T cell molecule)
- F2RL1 (F2R like trypsin receptor 1)
- FADD (Fas associated via death domain)
- FCER2 (Fc epsilon receptor II)
- HFE (homeostatic iron regulator)
- HLA-E (major histocompatibility complex, class I, E)
- HLA-F (major histocompatibility complex, class I, F)
- HLA-G (major histocompatibility complex, class I, G)
- ICAM1 (intercellular adhesion molecule 1)
- IFNG (interferon gamma)
- IL10 (interleukin 10)
- IL11 (interleukin 11)
- IL12A (interleukin 12A)
- IL12B (interleukin 12B)
- IL12RB1 (interleukin 12 receptor subunit beta 1)
- IL13 (interleukin 13)
- IL21 (interleukin 21)
- IL23A (interleukin 23 subunit alpha)
- IL23R (interleukin 23 receptor)
- IL4 (interleukin 4)
- IL7R (interleukin 7 receptor)
- LAG3 (lymphocyte activating 3)
- LAMP1 (lysosome associated membrane protein 1)
- LILRB1 (leukocyte immunoglobulin like receptor B1)
- MICA (MHC class I polypeptide-related sequence A)
- MR1 (major histocompatibility complex, class I-related)
- NCR1 (natural cytotoxicity triggering receptor 1)
- NCR3 (natural cytotoxicity triggering receptor 3)
- NECTIN2 (nectin cell adhesion molecule 2)
- NOS2 (nitric oxide synthase 2)
- OGA (O-GlcNAcase)
- P2RX7 (purinergic receptor P2X 7)
- PIK3R6 (phosphoinositide-3-kinase regulatory subunit 6)
- PPP3CB (protein phosphatase 3 catalytic subunit beta)
- PTPRC (protein tyrosine phosphatase receptor type C)
- PVR (PVR cell adhesion molecule)
- RIPK3 (receptor interacting serine/threonine kinase 3)
- SERPINB4 (serpin family B member 4)
- SERPINB9 (serpin family B member 9)
- SH2D1A (SH2 domain containing 1A)
- STAT5A (signal transducer and activator of transcription 5A)
- STAT5B (signal transducer and activator of transcription 5B)
- STX7 (syntaxin 7)
- TGFB2 (transforming growth factor beta 2)
- XCL1 (X-C motif chemokine ligand 1)
